# EM-2

Organism: Homo sapiens
Source: Enrichr library DepMap CRISPR GeneDependency CellLines 2023
Set type: genes whose CRISPR knockout reduces the fitness of a cancer cell line
Resource: https://depmap.org/

Genes (336):
ABL1, ABRAXAS1, ADSS2, AGO2, AHCYL1, AIFM1, AKR1B15, AMBRA1, AMY2A, ANXA8L1, AP3B1, ARHGAP11A, ARHGAP45, ARHGEF33, ARHGEF5, ARID3B, ARL4D, ARL8B, ATF6, ATP5MC1, ATP5ME, ATP5MK, AURKAIP1, B3GAT3, BCR,
BCS1L, BNIP3, BORCS5, BRIP1, C16orf86, C9orf78, CA5A, CAB39, CACNG2, CAD, CBFB, CCND3, CD276, CDC25A, CDK6, CDS2, CEP131, CEP55, CERS2, CHCHD5, CHST11, CIT, CITED2, CKS2, CLK2,
CNOT9, COASY, COG2, CORO6, CS, CTAGE9, CUL9, CYB5B, CYC1, DAP, DDI2, DHODH, DNAJB11, DNAJB6, DOLK, DPH6, DPM2, DRAP1, DUXA, E2F3, EEF1AKMT2, EEFSEC, EFR3A, EHD1, ELOF1,
ELOVL1, ENPP7, EP300, EPCAM, EPOP, ERBB4, EXOC2, EXOC8, FAAP100, FAF2, FANCI, FAR1, FBLIM1, FBXO11, FBXO47, FDFT1, FDX1, FEV, FIGNL1, FIRRM, FKBP1A, FOXO3, FPGS, GAB2, GALK1,
GANAB, GART, GAS1, GAS2L2, GCSH, GET4, GNG3, GOLGA6B, GOLGA8N, GON4L, GP1BB, GPAT2, GPT, GSDMD, H1-2, H2AC25, H2AC7, H3-3B, H3C10, H3C4, H4C7, HARS2, HK2, HMBS, HNRNPA1,
HOXA9, HOXC10, HSF1, HTRA2, IDH3A, IL18, IMPDH2, INTS10, IPPK, IRS2, ITGB5, KDM5C, KIF14, KIF22, KNTC1, KRAS, KRTAP4-3, KRTAP4-9, KXD1, LAMTOR4, LDB1, LLPH, LMO2, LSM12, LST1,
LTF, LYL1, MAF1, MAPK14, MARCHF5, MARCHF6, MBTPS2, MCCD1, MED10, MED19, MED7, MEMO1, METTL15, MGAT1, MICOS10, MIMS1, MIX23, MMP23B, MNT, MRPL50, MRPL58, MRPS25, MRPS7, MT1X, MTA2,
MUC20, MYB, MYBL2, MYO18A, MZT2A, NAMPT, NCOA1, NDUFA6, NFATC2IP, NFE2L3, NFRKB, NISCH, NPEPPS, NSMCE1, NT5C, NUTM2A, OAZ1, OR1D5, OR2L5, OR2T2, OR2T35, OR4C46, OR4K1, OR4N2, OR6C6,
OR8A1, OXSR1, PBX2, PDS5A, PEDS1, PEX13, PFAS, PIAS1, PICALM, PIK3CA, PIK3CD, PLA2G4D, POT1, PPCS, PPFIA2, PPP1R1A, PPP2R2A, PRAMEF18, PRCC, PRKCSH, PROCA1, PRRC2A, PSMF1, PTGES3, PTMS,
PTP4A2, RAB11A, RAB14, RAB2A, RAB3A, RAB7A, RAC3, RALGAPB, RANBP1, RARS2, RASA4, RASSF4, RBM12, RC3H1, RCOR1, RFK, RFWD3, RGP1, RHBDF1, RHOA, RICTOR, RNF123, RNF146, RPP25L, RPRD2,
RRAGA, SCAF8, SCG5, SDHA, SDHAF1, SDHB, SELENOW, SEMA3F, SEPHS2, SETDB1, SH3BP5L, SHC1, SINHCAF, SLC19A3, SLC25A10, SLC2A1, SLC4A7, SLC5A3, SLC6A6, SLIRP, SLMAP, SMIM7, SMS, SMURF1, SOS1,
SP1, SP2, SREK1, SSH1, STAMBP, STAT5B, STEAP2, STIP1, STK40, STN1, STRADA, STRIP1, STX4, SUZ12, SV2A, SVBP, TADA1, TAF5L, TAFAZZIN, TBX3, TCERG1, TECR, TEKT2, TEN1, TEX14,
TGFBRAP1, TIMM17A, TLX3, TMED9, TMEM167A, TOR1A, TOX4, TRAF2, TSC2, TWF1, UBE2J2, UBE2V1, UMPS, UQCC1, UROS, USE1, USP32, USP50, UXS1, VEZF1, VMA21, VPS53, VPS54, VTI1B, VWA5B2,
WDR44, XAGE3, YEATS2, YME1L1, YPEL1, ZDHHC11, ZEB2, ZFC3H1, ZFP36L2, ZMYND8, ZNF486
